Organism: Sus scrofa
Source: Gene Ontology annotations
Aspect: biological process
Evidence codes: IBA biological aspect of ancestor; IEA electronic annotation

Genes annotated directly (4):
- PEX11G (peroxisomal biogenesis factor 11 gamma): involved in, IEA; IBA
- FGD4 (FYVE, RhoGEF and PH domain containing 4): involved in, IBA; IEA
- FIS1: involved in, IBA; IEA
- PEX11A (peroxisomal biogenesis factor 11 alpha): involved in, IEA; IBA

Genes annotated directly: involved in, IEA (4):
- SEC16B (SEC16 homolog B, endoplasmic reticulum export factor)
- PEX11B (peroxisomal biogenesis factor 11 beta)
- ACOT8 (acyl-CoA thioesterase 8)
- PEX19 (peroxisomal biogenesis factor 19)

GO term: peroxisome fission
The division of a mature peroxisome within a cell to form two or more separate peroxisome compartments.
Identifier: GO:0016559
Synonyms: peroxisome division; peroxisome proliferation
Parent terms: is a organelle fission; part of peroxisome organization
